Organism: Homo sapiens
Source: DSigDB
Evidence: ChEMBL activity

Targets (1):
- CYP2C19 (cytochrome P450 family 2 subfamily C member 19): AC50 7943.28 nM; Potency 7943.3 nM

Compound: 2-Methylserotonin
